ANE syndrome
Homo sapiens, GenCC gene-disease validity submissions

Identifier: MONDO:0012794

Genes (1):
- RBM28 (RNA binding motif protein 28): strong (autosomal recessive, Labcorp Genetics (formerly Invitae)) PMID:18439547 PMID:33941690; supportive (autosomal recessive, Orphanet) PMID:18439547; limited (autosomal recessive, G2P) PMID:18439547; moderate (autosomal recessive, PanelApp Australia) PMID:18439547 PMID:27077951
